Kinase: PDGFRA (platelet derived growth factor receptor alpha)
Species: Homo sapiens
Database: KEA3, PhosphoSitePlus 2021 library
Content: substrates from PhosphoSitePlus

Substrates (3):
- CCDC88C (coiled-coil and HOOK domain protein 88C)
- PDGFRA (platelet derived growth factor receptor alpha)
- SRC (SRC proto-oncogene, non-receptor tyrosine kinase)
